protein localization to nucleolus
Mus musculus, Gene Ontology annotations

A process in which a protein is transported to, or maintained in, a location within a nucleolus.

Identifier: GO:1902570
Synonyms: protein localisation in nucleolus; protein localisation to nucleolus; protein localization in nucleolus
Parent terms: is a protein localization to nucleus
Aspect: biological process
Evidence codes: IBA biological aspect of ancestor; IEA electronic annotation; IMP mutant phenotype; ISO sequence orthology; ISS sequence or structural similarity

Genes annotated directly (9):
- Wrn (Werner syndrome RecQ like helicase): acts upstream of or within, ISO PMID:11420665
- Ran (RAN, member RAS oncogene family): involved in, IEA; ISO
- Heatr1 (HEAT repeat containing 1): involved in, IEA; ISO
- Utp14a (UTP14A small subunit processome component): involved in, ISS
- Nol8 (nucleolar protein 8): involved in, IBA; ISO
- Utp25 (UTP25 small subunit processome component): involved in, ISS; ISO
- Nop53 (NOP53 ribosome biogenesis factor): involved in, IMP PMID:21804542
- Rrp7a (ribosomal RNA processing 7 homolog A): involved in, IEA
- Pinx1 (PIN2/TERF1 interacting, telomerase inhibitor 1): involved in, IEA; ISO

Genes annotated directly: involved in, ISO (4):
1700009N14Rik Cdkn2a Rasl2-9 Utp14b

Genes annotated directly: involved in, ISS; IEA; ISO (4):
- Noc4l (NOC4 like)
- Nop14 (NOP14 nucleolar protein)
- Rpf2 (ribosome production factor 2 homolog)
- Rrs1 (ribosome biogenesis regulator 1)
